histone H3K56ac reader activity
Sus scrofa, Gene Ontology annotations

A histone reader that recognizes a histone H3 acetylated at lysine 56.

Identifier: GO:0140129
Parent terms: is a histone H3 reader activity
Aspect: molecular function
Evidence codes: IEA electronic annotation

Genes annotated directly (1):
- POU5F1 (POU class 5 homeobox 1): enables, IEA
